Organism: Homo sapiens
Source: Enrichr library Rummagene kinases
Set type: gene sets mined from supplementary tables of open-access papers
Resource: https://rummagene.com/

Genes (43):
ARHGAP35, EPHA5, SNCAIP, CDKN1B, PRKACA, RSPO3, CTCF, IGF2, NCOA3, BCL2L12, RICTOR, MYB, BTG1, SUFU, RAF1, FGF23, ATRX, PMS1, VHL, TGFBR2, GRIN2A, CD79A, FANCC, IRF4, DDX41,
SPRY2, ESPL1, EBF1, TSC1, MAP3K7, FLT3, PTPN11, PAK1, KEAP1, MGMT, NPM1, CIC, ZNF217, SLIT2, PDGFRA, GATA1, HMGA2, LRP1B

Gene set: PMC9514991-41379 2022 1090 MOESM1 ESM.docx-0-ACVR1B ACVR1B
Study: PMC9514991
